# PD228056

Organism: Homo sapiens
Source: Probes & Drugs

Targets (5):
- AMPC: biochemical pActivity 5.35
- RORC (RAR related orphan receptor C): biochemical pActivity 6.45
- KMT2A (lysine methyltransferase 2A): biochemical pActivity 4.4
- FBXO3 (F-box protein 3): biochemical pActivity 4.75
- MEN1 (menin 1): biochemical pActivity 4.4
